Organism: Homo sapiens
Source: DisGeNET, curated associations
Class: Disease or Syndrome

Associated genes (12):
- HTT (huntingtin): score 0.53; CTD, ORPHANET; 12 papers
- CNR1 (cannabinoid receptor 1): score 0.30; CTD; 1 papers
- RCAN1 (regulator of calcineurin 1): score 0.30; CTD; 1 papers
- SLC29A1 (solute carrier family 29 member 1 (Augustine blood group)): score 0.30; CTD; 1 papers
- FAAH (fatty acid amide hydrolase): score 0.30; CTD; 1 papers
- GDNF (glial cell derived neurotrophic factor): score 0.30; CTD; 1 papers
- MAOA (monoamine oxidase A): score 0.30; CTD; 1 papers
- MAOB (monoamine oxidase B): score 0.30; CTD; 1 papers
- OGG1 (8-oxoguanine DNA glycosylase): score 0.30; CTD; 1 papers
- AIFM1 (apoptosis inducing factor mitochondria associated 1): score 0.30; CTD; 1 papers
- IP6K2 (inositol hexakisphosphate kinase 2): score 0.30; CTD; 1 papers
- DIABLO (diablo IAP-binding mitochondrial protein): score 0.30; CTD; 1 papers

Disease: Juvenile Huntington Disease
UMLS: C0751208
